Organism: Homo sapiens
Source: Enrichr library Rare Diseases GeneRIF ARCHS4 Predictions
Set type: genes associated with a disease
Resource: https://www.ncbi.nlm.nih.gov/gene/about-generif

Genes (200):
ABL1 ACTN1 ACTN4 ACVRL1 ADAM15 ADGRA2 AFAP1 AFAP1L1 AKT1 AKT1S1 ANKRD52 APLN ARHGAP23 ARHGEF17 ATP2B4 BCAR1 BCL6B BCL9L BMP1 BOK CALR CALU CAPN2 CAPNS1 CAV1
CAVIN1 CCN1 CCN2 CCND1 CD151 CD248 CD93 CDC42BPB CDC42EP1 CDH5 CENPB CHPF2 CKAP4 CLIC4 CLMP CNOT12 COL12A1 COL16A1 COL18A1 COL4A2 COL5A1 COL6A1 COL6A2 COL6A3 CREB3L1
CRIM1 CRTAP CSRP1 CYTH3 DAPK3 DDR2 DLL4 DOCK6 DVL1 ECE1 EFEMP2 EHD2 EIF4G1 EMILIN1 ENG EPAS1 EPHB4 ERF EVC EXT1 FBN1 FKBP10 FLII FLNA FLNB
FLT1 FN1 FRMD6 FSTL1 GALNT2 GANAB GAS2L1 GAS6 GIPC1 GJA4 GPC1 HDAC7 HDLBP HEG1 HSPG2 HYAL2 IGFBP4 INF2 INPPL1 INTS1 ITGA5 ITGB1 ITGB5 JCAD KANK2
KIF1C KIRREL1 LAMA4 LAMB1 LAMB2 LAMC1 LASP1 LATS2 LGALS1 LMNA LOX LOXL1 LOXL2 LRP1 LRRC59 LTBP1 LTBP2 LZTS2 MARVELD1 MCAM MGAT4B MICAL2 MMP14 MMP2 MMRN2
MPRIP MRC2 MXRA8 MYH9 MYL9 MYO1C MYOF NACC1 NCOR2 NDST1 NFIC NHERF2 NIBAN2 NID1 NID2 NRP1 NT5E NTN4 PALM2AKAP2 PARVA PCDHGB5 PDGFB PDGFRB PDLIM7 PLOD1
PLXNB2 PLXND1 PVR PXDC1 PXDN RAB11FIP5 RASIP1 RCN3 RHBDF1 RHOC ROBO4 RPS6KA2 RRAS RRBP1 SCAF1 SCARF2 SDF4 SEC61A1 SELENON SERPINH1 SH3BP4 SHC1 SLC12A4 SLC39A13 SLC4A2
SMTN SNX33 STC2 SURF4 SYDE1 TAGLN TAOK2 TEAD1 THBS1 TIE1 TIMP2 TLN1 TMEM184B TNFRSF12A TNS2 TPM4 TRAM2 TRIO TUBB6 VASN VCL WDR1 WNT5B ZC3H7B ZDHHC5

Set: Lymphedema congenital
